# symbiont entry into host cell

Organism: Danio rerio
Source: ZFIN single-gene phenotypes, by affected structure or process
Aspect: biological process

The process by which a symbiont breaches the plasma membrane or cell envelope and enters the host cell. The process ends when the symbiont or its genome is released into the host cell.

Genes whose perturbation gives this phenotype (1):
- unm_t30248: (quality) unm_t30248<t30248> (TU) ZDB-PUB-060606-1

Identifier: GO:0046718
Parent terms: is a symbiont entry into host; part of viral life cycle
